actin filament severing activity
Mus musculus, Gene Ontology annotations

Binding to an actin subunit and promoting its dissociation from an actin filament by a local change in actin subunit conformation and orientation, and severing of filaments.

Identifier: GO:0003789
Synonyms: actin depolymerizing activity
Parent terms: is a protein-containing complex destabilizing activity
Aspect: molecular function
Evidence codes: IDA direct assay; IEA electronic annotation

Genes annotated directly (3):
- Cfl1 (cofilin 1, non-muscle): enables, IDA PMID:11809832; IEA
- Cfl2 (cofilin 2, muscle): enables, IDA PMID:11809832; IEA
- Dstn (destrin): enables, IDA PMID:11809832; IEA
